Organism: Caenorhabditis elegans
Source: Gene Ontology annotations
Aspect: molecular function
Evidence codes: IBA biological aspect of ancestor

Genes annotated directly (2):
- daf-1 (Cell surface receptor daf-1): enables, IBA
- sma-6 (Serine/threonine-protein kinase receptor sma-6): enables, IBA

GO term: activin receptor activity, type I
Combining with activin-bound type II activin receptor to initiate a change in cell activity; upon binding, acts as a downstream transducer of activin signals.
Identifier: GO:0016361
Synonyms: type I activin receptor activity
Parent terms: is a activin receptor activity
